# (R)-(-)-PK 11195

Organism: Homo sapiens
Source: Probes & Drugs

Targets (7):
- CYP2C9 (cytochrome P450 family 2 subfamily C member 9): biochemical pActivity 4.5
- CYP3A4 (cytochrome P450 family 3 subfamily A member 4): biochemical pActivity 4.7
- KMT2A (lysine methyltransferase 2A): biochemical pActivity 5.05
- CHRM1 (cholinergic receptor muscarinic 1): biochemical pActivity 6.12
- TSPO (translocator protein): biochemical pActivity 7.72
- TSHR (thyroid stimulating hormone receptor): biochemical pActivity 4.55
- MEN1 (menin 1): biochemical pActivity 5.05
